Relations of Homo sapiens WDR46 in MSigDB transcription factor motif sets, through Pathway Commons

WDR46 has its expression controlled by ELK1; FOXF2; FOXO1; FOXO3; FOXO4; FOXQ1; MYC.